# oxidoreductase complex

Organism: Caenorhabditis elegans
Source: Gene Ontology annotations
Aspect: cellular component
Evidence codes: IDA direct assay

Any protein complex that possesses oxidoreductase activity.

Genes annotated directly (3):
- bli-3 (Dual oxidase 1): part of, IDA PMID:23028364
- doxa-1 (Dual oxidase maturation factor 1): part of, IDA PMID:23028364
- tsp-15 (Tetraspanin-15): part of, IDA PMID:23028364

Further genes annotated to more specific terms (90):
- bckd-1A (2-oxoisovalerate dehydrogenase subunit alpha;2-oxoisovalerate dehydrogenase subunit alpha, mitochondrial)
- bckd-1B (2-oxoisovalerate dehydrogenase subunit beta, mitochondrial)
- C06A5.3 (PWWP domain-containing protein)
- C14B9.10 (Complex III subunit 9)
- C14E2.4 (Fe2OG dioxygenase domain-containing protein)
- C16A3.5 (NADH dehydrogenase)
- cox-4 (Cytochrome c oxidase subunit 4)
- cox-5A (Cytochrome c oxidase subunit 5A, mitochondrial)
- cox-5B (COX5B-domain-containing protein)
- cox-6A (Cytochrome c oxidase subunit 6A, mitochondrial)
- cox-6B (Cytochrome oxidase c subunit VIb)
- cox-7C (Cytochrome c oxidase polypeptide VIIc)
- ctc-1
- ctc-2
- CYTB (cytochrome b)
- dbt-1 (Lipoamide acyltransferase component of branched-chain alpha-keto acid dehydrogenase complex, mitochondrial)
- dlat-1 (Dihydrolipoyllysine-residue acetyltransferase component of pyruvate dehydrogenase complex, mitochondrial)
- dlat-2 (2-oxoacid dehydrogenase acyltransferase catalytic domain-containing protein)
- dld-1 (Dihydrolipoyl dehydrogenase, mitochondrial)
- dlst-1 (Dihydrolipoyllysine-residue succinyltransferase component of 2-oxoglutarate dehydrogenase complex, mitochondrial)
- dpy-18 (Prolyl 4-hydroxylase subunit alpha-1)
- duox-2 (NAD(P)H oxidase (H2O2-forming))
- ech-1.1 (Trifunctional enzyme subunit alpha, mitochondrial)
- ech-1.2 (Trifunctional enzyme subunit alpha, mitochondrial)
- F45H10.2 (Cytochrome b-c1 complex subunit 8)
- gas-1 (putative NADH dehydrogenase)
- gcsh-1 (Glycine cleavage system H protein)
- gcsh-2 (Glycine cleavage system H protein)
- gcst-1 (Aminomethyltransferase)
- gmpr-1 (GMP reductase)
- hadb-1 (putative 3-ketoacyl-CoA thiolase)
- isp-1 (Cytochrome b-c1 complex subunit Rieske, mitochondrial)
- lpd-5 (NADH dehydrogenase)
- mev-1 (Succinate dehydrogenase cytochrome b560 subunit, mitochondrial)
- ND1 (NADH dehydrogenase subunit 1)
- ND2 (NADH dehydrogenase subunit 2)
- ND3 (NADH dehydrogenase subunit 3)
- ND4 (NADH dehydrogenase subunit 4)
- ND5 (NADH dehydrogenase subunit 5)
- ndab-1 (Acyl carrier protein)
- ndab-2 (Acyl carrier protein)
- ndfl-4
- ndua-1 (NADH dehydrogenase)
- ndua-12 (putative NADH dehydrogenase)
- ndua-13 (NADH dehydrogenase)
- ndua-2 (NADH dehydrogenase)
- ndua-5 (putative NADH dehydrogenase)
- ndua-7 (NADH dehydrogenase)
- ndua-8 (NADH dehydrogenase)
- ndub-10 (NADH dehydrogenase)
- ndub-11 (NADH dehydrogenase)
- ndub-2 (putative NADH dehydrogenase)
- ndub-3 (NADH dehydrogenase)
- ndub-5 (NADH dehydrogenase)
- ndub-6 (NADH dehydrogenase)
- ndub-7 (NADH dehydrogenase)
- ndub-8 (NADH dehydrogenase)
- nduc-2 (NADH dehydrogenase)
- nduf-2.2 (Complex I-49kD)
- nduf-5 (NADH dehydrogenase)
- nduf-6 (putative NADH dehydrogenase)
- nduf-7 (putative NADH dehydrogenase)
- nduf-9 (NADH dehydrogenase)
- ndus-8 (putative NADH dehydrogenase)
- nduv-2 (putative NADH dehydrogenase)
- nduv-3 (NADH dehydrogenase)
- nuo-1 (NADH dehydrogenase)
- nuo-2 (NADH dehydrogenase)
- nuo-3 (NADH dehydrogenase)
- nuo-4 (Deoxynucleoside kinase domain-containing protein;NADH dehydrogenase)
- nuo-5 (NADH-ubiquinone oxidoreductase 75 kDa subunit, mitochondrial)
- nuo-6 (NADH dehydrogenase)
- ogdh-1 (2-oxoglutarate dehydrogenase, mitochondrial;oxoglutarate dehydrogenase (succinyl-transferring))
- oxy-5 (uncharacterized protein)
- pdha-1 (Pyruvate dehydrogenase E1 component subunit alpha;putative pyruvate dehydrogenase E1 component subunit alpha, mitochondrial)
- pdhb-1 (Pyruvate dehydrogenase E1 component subunit beta, mitochondrial)
- pdi-2 (Protein disulfide-isomerase 2)
- phy-2 (Prolyl 4-hydroxylase subunit alpha-2)
- phy-3 (Fe2OG dioxygenase domain-containing protein)
- phy-4 (Fe2OG dioxygenase domain-containing protein)
- R07E4.3 (Cytochrome b-c1 complex subunit 8)
- rnr-1 (Ribonucleoside-diphosphate reductase large subunit)
- sdha-1 (Succinate dehydrogenase)
- sdha-2 (Succinate dehydrogenase)
- sdhb-1 (Succinate dehydrogenase)
- sdhd-1 (Putative succinate dehydrogenase)
- T02H6.11 (Cytochrome b-c1 complex subunit 7)
- T27E9.2 (Cytochrome b-c1 complex subunit 6)
- ucr-2.1 (Peptidase_M16 domain-containing protein)
- Y43F8B.19 (Fe2OG dioxygenase domain-containing protein)

Identifier: GO:1990204
Synonyms: oxidation-reduction complex; redox complex
Parent terms: is a catalytic complex
Child terms with annotated genes: glycine cleavage complex (3); ribonucleoside-diphosphate reductase complex (1); procollagen-proline 4-dioxygenase complex (7); NADH dehydrogenase complex (42); fatty acid beta-oxidation multienzyme complex (3); NADPH oxidase complex (2); alpha-ketoacid dehydrogenase complex (11); respiratory chain complex II (succinate dehydrogenase) (5); respiratory chain complex III (8); respiratory chain complex IV (8); GMP reductase complex (1)
